microRNA set: central nervous system neuron differentiation (GO:0021953)
Species: Mus musculus
Database: miEAA, GO Annotations indirect mature

microRNAs (55):
mmu-miR-466i-3p, mmu-miR-669m-5p, mmu-miR-374b-5p, mmu-miR-181b-5p, mmu-miR-488-3p, mmu-let-7b-5p, mmu-miR-139-5p, mmu-miR-326-3p, mmu-miR-340-5p, mmu-miR-322-5p, mmu-miR-329-3p, mmu-miR-26a-5p, mmu-miR-124-3p, mmu-miR-5135, mmu-miR-466i-5p, mmu-miR-181c-5p, mmu-miR-15a-5p, mmu-miR-466h-5p, mmu-miR-466n-5p, mmu-miR-1907, mmu-miR-503-5p, mmu-miR-126a-5p, mmu-miR-471-3p, mmu-miR-15b-5p, mmu-miR-362-3p,
mmu-miR-129-5p, mmu-miR-290a-5p, mmu-miR-195a-5p, mmu-miR-7b-5p, mmu-miR-466l-5p, mmu-miR-145a-5p, mmu-miR-3093-5p, mmu-miR-466j, mmu-miR-125b-5p, mmu-miR-132-3p, mmu-miR-16-5p, mmu-miR-324-5p, mmu-miR-21a-5p, mmu-miR-126a-3p, mmu-miR-692, mmu-miR-1912-3p, mmu-miR-324-3p, mmu-miR-181a-5p, mmu-miR-466d-5p, mmu-miR-466k, mmu-miR-5101, mmu-miR-466m-5p, mmu-miR-181d-5p, mmu-miR-292a-5p, mmu-miR-377-3p,
mmu-miR-497a-5p, mmu-miR-3102-3p, mmu-miR-27a-3p, mmu-miR-466f-3p, mmu-miR-122-5p
